Med1 (mediator complex subunit 1) (part 5 of 5)
Mus musculus, TFLink, small- and large-scale evidence

Targets, continued:
Lrig2, Adgrb3, Commd3, Nav3, Zfp575, Chmp2b, Abhd6, Cfi, G0s2, Syt7, Paqr7, Chpt1, Wdr89, 3425401B19Rik, S100a9, Cstf3, BC035044, Wdr82, Esco1, Itih1, Syndig1l, Slc11a2, Sp3, Gm42791, Arl3,
A430033K04Rik, Ccdc9, Nop56, Csf1r, Atp5mk, Flii, Arf2, Gas1, Ccdc6, Sirpd, Cmip, Ctnnd1, Myog, Ms4a19, Mcf2l, Rasgef1b, Ctc1, Or7g12, Dock1, Adnp2, Gnpda1, Zfr2, Cables1, Zfp706, Gria3,
Epha5, Osbpl10, Ncbp2, Atp2b2, Pyroxd2, Obscn, Zfp28, Rps11, Tmem263, Ube2o, Eif2s2, Antxr2, Tnpo1, Arhgap4, Sema6a, Psmd8, Gsg1, Slc12a4, Zfyve9, Ston2, Adig, Grb2, Sigirr, Atg14, Gm12830,
Hs3st1, Dusp26, Wdr35, Jrkl, Gm9949, Bcl2l14, Adam34, Gstm5, Klrb1c, Zscan26, Gpatch2, Gimap6, Gm20458, Fig4, Oscar, Spink1, Kat14, Rusf1, Pvalb, Pds5b, Ppme1, Rpp30, Nkapl, Zfp275, Cct5,
Wdtc1, Id1, Uprt, Chd7, Btbd6, Parp8, Accs, Itga6, Pmpca, Gosr2, Plpp6, Elf3, Chd6, Jakmip1, Rnf157, Scml2, Rap2a, Gspt1, Hipk1, St6galnac6, Cdc42se1, Vegfb, Krcc1, S100a6, Cdc42bpb,
Mab21l4, Zmynd11, Ap4m1, Rap1gap2, Dnaaf2, Steap3, Vti1a, Zc3h7b, Gdnf, Exosc7, Cpb1, Wdr36, Dapp1, Slco1b2, Mgat4c, Itga8, Tomm20, Tcf4, Ipo4, Gle1, Nme6, Cox17, Urod, Mmp17, Smim24,
Slc35e4, Rpl10a, Serpina9, Tlr7, C130073F10Rik, Brd10, Tmem200b, Bcs1l, Snx2, Lgals3, Kcnh6, Mrpl40, Kdm4a, Qki, Efnb2, Tbl3, Lmf1, Engase, Usp48, Cog7, Trim3, Sil1, Ccnyl1, Ptpn11, Ints8,
Rtp4, Hopx, Ppp1r18, Adamts7, Fbxl7, Zfp1007, Prrg2, Sc5d, Cdc14a, Flot2, Kif21a, Tbata, Jmjd6, Zmynd12, Fam149a, Abcd2, Ephb4, Ighv5-17, Hax1, Cyp1a2, Anks1, Gatd3a, Cops7a, Alkal1, Mga,
Chaf1a, Ado, Gpr34, Neu1, Endod1, Thap1, Rpn1, Ccdc63, Ndufs4, Tmem232, Ephb2, Tmem120b, Mark4, Ppa1, Dop1b, Gng12, Cnot12, Hunk, Slc4a5, Gstm4, Slit2, Nme9, Dsc2, Foxm1, Hcar1,
Card10, Mlst8, Tatdn3, Gapt, Dbi, Zim1, Sec61bl, Zfp692, Mlec, Fcgbp, Tars1, Apoo, Tuba1c, Ciao3, Kremen1, Tdrp, Lyrm7, Sgtb, Krtap15-1, Hinfp, Smpd4, Slmap, P2rx5, Smad1, Slc1a4,
Shank2, Dhx38, P2ry1, P3h1, Ube2t, Atp6v1h, Hnf1b, Tmem230, Gtf2b, Sumo2, Adgrb2, Mrpl46, Omp, Prss45, Mrpl44, Srrm1, Tubb6, Cpt1b, Nol3, Fmo4, Rbmxl1, Slc2a8, Apoc4, Drc2, Cldn15,
Arl1, Tmcc1, Kcng4, Atp5mg, Eid1, Arpc5l, Cmss1, Cacnb2, Atg2a, Dlst, Ppia, Slc23a4, Kdelr2, Zfp663, Csgalnact2, Myh14, Atp2b1, Cd180, Ckap4, Nol10, Ppp1r3c, Utp4, Fxyd4, Strn3, Churc1,
Nrros, Mad2l1bp, Ap5b1, Rexo4, Cep350, Ighv1-69, Pkp3, Coil, Ap4s1, Gbx1, Bhlhe40, Akr1d1, Rrad, Akr1c18, Tceal8, Ttc9c, Dusp10, Cytip, Dync1li1, Slc16a1, Cnga1, Rab1a, Sap25, Cacna1h, Vac14,
Fam228b, 1700056E22Rik, Hexim1, Hsdl2, Sec22c, Rpn2, Rmnd5a, Phyhd1, Bend6, Zfp872, Rskr, Mtus2, Itpkb, Iqub, Eno2, Pcdhgb1, Slc6a12, Tmem35b, E2f4, Trpm5, Kcnj4, Fgd1, Celf1, Nfat5, Syf2,
Ydjc, Snai3, Rbm47, Stra6l, Kcnb1, Kcnk13, Nipal2, Tmem169, Ube2r2, Vps26c, Rnf43, Lrba, Btg1, Nme7, Taf8, Ift46, Nrp2, Setx, Abcb6, Eif5a, Qrfpr, Pde7b, Jade2, Psmb5, Ncapd2,
Scrib, Dazap1, Mmp25, Sult1b1, Gm9936, Ttc39a, Dmbx1, Zbed4, Kcnk6, Map4k2, Kynu, Bptf, Saysd1, Rhobtb2, Spag8, Slc2a12, Slc17a7, Cpne2, Crnkl1, Glo1, Acsl6, Morn5, Brd4, Srek1ip1, Syt4,
Srgap3, Arl6ip4, Dctn3, Samd15, Ascl2, Eny2, Akr1b1, Tex19.1, Mmp9, Sox10, Yy2, Vma12, Slc35a1, Spata31d1b, Nudt17, Park7, Etfa, Eif2b5, Prx, Slc30a1, Ccdc158, Phf21a, H2bc14, Lmo1, Casp8,
Gm43720, Pik3r3, Col6a1, Phyh, Lhfpl4, Dcp1b, Cyp2c55, Drc1, Gm3468, Cyp2t4, Hsd17b2, Aqp1, Clcn1, Nle1, Csk, Mtrf1l, Cwf19l2, Ap1g1, Kmo, Nemp2, Tns1, Pcdh7, Smg9, Il17ra, Amn1,
Phactr2, Pex10, Fkbp14, Ptprs, Cxcl16, Dgcr2, Psmg3, Plet1, Aimp1, Clcn3, Mcub, Sepsecs, Smim1, Rab27a, Ehhadh, Parp11, Ccnh, Tcp11, Ganab, Pcdhb3, Nfx1, Azi2, Foxj1, Emilin1, Slc6a21,
Smarcd3, Kdm6a, Dcun1d2, Trim16, Ostm1, Nrxn2, Tcf7l2, Prpf3, Acot1, Echdc3, Lgr4, Ppp1r3f, Spdl1, Bbox1, Mrgpre, Cdc42, Dnajc12, Pnp, Rbpms, Ca8, Lmod1, Gm27029, Camta1, Fry, Zfp217,
Serpina1d, Atg3, Ptms, Sos1, Tox3, Grid1, Acaa2, Fsd1l, Letm2, Zdhhc1, Fnbp1l, Zfp87, Arpc2, Tcp1, Fxyd1, Trav13-5, Cdc42ep1, Erich2, Galntl5, Cct7, Nfatc2, Gskip, Ddx6, Csnk2a2, Kdg4,
Cyp39a1, Scap, Plppr2, Tbrg4, T, Akap17b, Vps51, Cldn34c4, Coq9, Secisbp2, Ggnbp1, Eif2d, Rgs16, 4933407L21Rik, Cpeb4, Cit, Nup153, Supt6, Adrb1, Flt3, Ankrd52, Msn, Zfp69, Hepacam2, Zfp239,
Plxnd1, Racgap1, Bbs10, Treml1, Chrm3, Hdac9, Tomm40l, Crtc1, Lrrc66, Necap1, Tmsb15b1, Mmadhc, Tpp2, Mosmo, Igkv4-59, Gap43, Pbdc1, Fsbp, Rnf185, Borcs5, Gm20708, Fryl, Oga, Smim7, Nrbf2,
Ercc5, Atp23, Fam76b, Mcts2, Pik3cd, Tspan13, Glp1r, Sdhaf3, Dctn2, Pus7, Ralgps2, F8a, Hnrnph3, Psmd11, Exo1, Cirsr, Otop1, Usp34, Eng, Grin2a, Ica1l, Kars1, Mreg, Fnip1, Wdr83,
Ostc, Tmem14a, Nadk2, Exosc9, Zfp62, Selenot, Tmem210, Phf7, Fubp1, Poc1b, Ppig, Rec8, Ap3b2, Fgf9, Lmbrd1, Elf2, Tac4, Disp1, Dedd, Lair1, Pcp4, Sbno1, Kcnab1, Cdc20b, Tspan17,
Trappc4, Psmd14, Slc4a9, Fam174a, Slx4ip, Ppp1r3e, Gtpbp6, Taldo1, Derl2, Fcgr2b, Scamp1, Ccnl2, Ginm1, Paqr3, Pidd1, Btbd3, Tmcc2, Hjv, Nsd1, Aspscr1, Slc45a3, Aldh5a1, Pex12, Zfp512b, Mrpl14,
Pard6b, Impa1, Nxf1, Ptafr, Tmem243, Ttc22, Zfp438, Adad2, Eif4enif1, Phf21b, 1700001O22Rik, Kbtbd6, Pogk, Cdh22, Irgm2, Tpgs2, Nfrkb, Haus4, 2310022A10Rik, Klf16, Stx4a, Tmem33, Gm14322, Apeh, Gm10642,
Caln1, Abcb1a, Rrn3, Acy3, Exosc8, Dsn1, Habp4, Bmal1, Marchf6, H2ac23, Myorg, Ahsa2, Sharpin, Fam81a, Psen1, Mtx1, Cyb5a, Ccdc182, Plaur, Sav1, Tppp, Tnfsf10, Zdbf2, Fnbp4, Rgs9bp,
Ankrd48, Ifitm10, AW146154, L1cam, Cabcoco1, Sec23a, Zfp324, Uevld, Ap3s1, Ccdc88a, Ctdnep1, Mrps27, Tspo, Psmb3, Tmem128, Apex2, Fam3a, Cacna1c, Gm14418, Cdyl, Cenpn, U2af2, Tmem115, Muc17, Abi2,
Tsnaxip1, Mef2d, Akirin1, Prdx6, Suv39h2, Hes6, Osbpl6, Capza2, Sh3bp2, Akap9, Tmem151a, Trbv1, Rsph9, Pja1, Mlkl, Col17a1, Gm10428, Slc49a3, Kif5c, Ipmk, Irx3, Dpp8, Tspan31, Sh3gl2, Cxxc1,
Rps19, Sox12, Dnai3, Tspan7, Ttc33, Acot13, Sik1, Rnf168, Epm2aip1, Neurl1a, Mtus1, Apobec1, Ppfibp1, Limk2, Gins3, Capn15, Sectm1a, Gmeb1, Nt5c, Dync1h1, Clmp, Gm20661, Swi5, Dok2, Pradc1,
Lipg, Psmd10, Mapk8ip3, Mfsd6l, Krt86, 1700020L13Rik, Epb41l4a, Mus81, Lrig1, Mical1, Mcpt2, Mal2, Lyn, Esrrb, Tada3, Gucy1a2, Casp1, Pcx, Coro7, Heg1, Gm8108, Ddx54, Slc25a29, Slc25a30, Zcchc8,
Cttn, Ggt6, Pdap1, Tbx3, Slc20a1, Mast1, Serbp1, Egln2, Ccdc61, Efl1, Rundc3b, Irs3, Lmtk2, Csta3, Zdhhc5, Tmem266, Lrrc3c, Abhd2, Jhy, Ccne1, Slbp, Pcnt, Ppan, Dok1, Rab6b,
AI987944, Dnase1, Ccser1, Aard, Foxj3, Smap1, Gmfb, Igll1, Gm5111, Med17, 3300002I08Rik, Spred1, Nptx1, Cimip2a, Fam193b, Fam199x, Wfikkn2, Frs3, Bud31, Rrm2b, Zfp959, Ndufa2, Rmnd1, Smtnl2, Slc35b4,
Fadd, Invs, Dph6, Pdgfrb, Med11, Pak4, Ubash3a, Nme4, Sarm1, Xkr5, Cplx2, Tmem143, Slc14a1, Ddb2, Cln3, Adrb3, Or1e33, Esf1, Pacsin1, Ahcy, Cxcl17, Slirp, Tex14, Ppara, Frmpd1,
Faap24, Ikbke, Fmn2, A930004D18Rik, Prpf40a, Maob, Aif1l, Acvr2b, Gm14393, Selenok, Tmem184a, Alg6, Ska1, Specc1l, Acy1, A830005F24Rik, Fgg, Rundc3a, Vtn, Zmat2, Hnrnpa1, Smim26, Pabir1, Agxt, Lingo2,
Reep5, Mia3, Atad5, Efhd1, Stk24, Srebf1, Tmod1, Fam227a, Tcstv3, D8Ertd738e, Pilrb1, Map3k21, Map7, Ccnt2, Nol11, Mms22l, Hus1, Sco1, Clasp2, Pex14, Lpin2, Ano8, Pak6, Trp53i11, Cuedc1,
Tnfrsf14, Igfbp7, Sesn1, Mier2, Tsc22d1, Gabre, Trappc3, Gm21981, Myh3, Cfap58, Tdrd1, Zbtb7b, Mup6, Yy1, Plagl1, Hmgcll1, Bbc3, Fsd1, Enkur, Cep76, Nr0b1, Ripply1, Ifi209, Mag, Dhodh,
Hacd4, Myo5b, Pbx4, Eral1, Sesn2, Sppl2b, Clca3a2, Tmem63a, Ccnt1, Echdc2, Ndrg3, Gm3164, Meltf, Sbno2, Pnrc1, Rbm4b, Cdh3, Gbp7, Cdc25c, Clip2, Hdac7, Zfp112, Scarb2, Fam149b, Neil3,
Or10ad1b, Polr3b, Eya4, Cdk9, Faf1, Zc3h7a, Cand2, Mrgbp, Stard3nl, Tarbp1, Chrac1, Csnk1a1, Anapc1, Prss51, Rnf138, Mepce, Nudt3, Gabpa, Yod1, Pcdhga12, Serinc5, Mroh4, Asap2, Ccdc157, Chd9,
Atp5if1, Mapk1, Zfp229, Kctd12, Abca9, Ighmbp2, Spag1, Eef1b2, Prpf40b, Qrfprl, Zfp11, Ndnf, Hspe1, Mark3, Ell2, Snx8, Btnl6, P4hb, Rbm7, Ier5, Nudt2, Wnk2, Chst14, Slc29a4, Trp53bp2,
Phb1, Rbm48, Steap1, B4galt7, Meis2, Zzef1, Cul3, Cnot9, Adamts12, Fam171b, Trim30d, Sfn, Tecr, Faxc, Fads3, Gorasp2, Gprasp2, Crhr1, Grpel1, Creld1, Fam162a, Taf6, Atxn7l2, Rmdn3, Tnfrsf13b,
Prr16, Bcl9l, Gar1, Ift25, Slc38a6, Trim30a, Plekha4, Mrpl2, Zfp458, Rbmxl2, Slc6a16, Gucd1, Aph1b, Sftpd, Ephx4, Ucp3, Impdh2, Rb1cc1, Rsbn1l, Slc25a21, Mlf1, Nsun6, Pcmtd1, Zfpm1, Ash2l,
Nhsl1, Bpnt2, Hoxa1, Mpdu1, Rnf111, Glrx5, Araf, Zfp280d, Itprid2, Dusp13, Glb1l, Zfp935, Asb7, Prr5, Gmip, Hoxb4, Ankrd10, Pkn1, Ubxn2b, Mrpl22, Ppp5c, Ctbp2, Bscl2, Sumf2, Gm28043,
Polr2f, Abcb7, Ssmem1, Kctd9, Garin1a, Rubcn, Phtf1, Prkcg, Glt6d2, Sprr2a3, Stk36, Csnk1g1, Slc5a4b, Slco3a1, Tmem168, Ttbk2, Vps50, Rflna, Rabl3, Hfe, Lss, Pcdhga1, Pcdhgc3, Tgfbrap1, Sgk3,
Pex5l, Tmem218, Kif4, Gm11084, Nmi, Synj2, Spmip8, Crat, Gcsh, Stambpl1, Sp140l2, Smc1b, Faim, Tdrd7, Tgif2, Zscan22, 4932414N04Rik, Pex5, Ankdd1b, Klc2, Cd28, 2610008E11Rik, Selenof, Ube2q1, Npb,
Sema7a, Atp4a, Tssk6, Mettl22, Arhgap28, Nckap1l, D6Ertd527e, Phka2, Slitrk5, Kdm6b, Ccdc126, Ptprn2, Cndp2, Nipsnap3b, Stpg4, Neto2, Cyp20a1, Cherp, Scfd1, Ddx31, Tbx19, Thoc3, Actg1, Cdyl2, Lao1,
Gpsm3, Krt42, Ncf2, Tcaim, Atp13a1, Vill, Zmat3, Rab38, Lyrm4, Kndc1, Phlpp1, Abcb4, Brd3, Ankmy2, Bcas2, Apbb2, Tmem132c, Atp13a3, Stk11, Hapln3, Chmp1b2, Fermt3, Pip4p1, Zfand2a, Gm527,
Btbd9, Syt5, Cpne4, Unk, Ajap1, Smad2, Lce1a2, Triobp, Pcbp2, Nploc4, Sdhaf4, Fbxo7, Rassf7, Myrfl, Gm43738, Nfkb2, Scrn1, Tax1bp3, Lztfl1, Gm7008, Rps3, Ccdc163, Mug1, Mrps26, Izumo1,
Inmt, Rabep2, Nit2, Fam98a, Aldh3a1, Atraid, Ero1b, Ints6, Schip1, Nt5m, Rsph10b, Gm13043, Commd10, Crybg2, Ino80, Stau2, H2ac6, Mtfr2, Yes1, Sntb1, Myh7b, Ggct, Zfp608, Slc25a38, Mageh1,
Nemf, Eea1, Hecw2, 2310034G01Rik, Osgin2, Rgs12, Vps37d, Hmx2, Fam222b, Gbp8, 4930553M12Rik, Pacrg, Isca1, Top6bl, Siglec5, Tars2, Cyp2r1, Prok2, Rap1gds1, Slc1a5, Sh3bgrl, Mapre1, Zic5, Zfp951, Dnajc28,
Mtss2, Zfp101, Uba6, Borcs6, Rwdd4a, Gm5141, Amdhd2, Rbl1, Cfap126, Cenpa, Cpne1, Dynlrb2, Fcmr, Wdr5, Ube2e3, Hsf2bp, Vsir, Eif2b1, Ctnna3, Samd9l, Sfmbt1, Tanc1, Ttc3, H2-K1, Skida1,
Rnf182, Ang2, Gemin6, Cd53, Gcnt1, Fbn2, Icosl, Lyrm2, Smagp, Vamp2, Exoc3, Prss52, F2, Ccz1, Mlana, Arglu1, Pwwp2a, Klk1b11, Gnal, Hdac10, Agpat2, Gpr137c, Trim7, Eif1ad19, Slc26a3,
Zmat1, Clcn5, Akr1c13, Lipc, Cnot11, Nhej1, Tab2, Wdr13, Ica1, Zfp738, Zfp637, Zcchc14, Zfp503, Dgke, Gpr160, Disp3, Akr1c12, Tnfrsf23, Rnf24, Ddit3, Klhl9, Shisa2, Fancd2, Rab8a, Atg101,
Fanca, Farp2, Cetn3, Megf9, Nxt1, Haus1, Npas1, Adgrb1, Ubap1, Pcdhga5, Jpt1, Krtap10-33, Apoa4, Prorsd1, Pramel12, C1ql4, Krt27, Smad9, Arfrp1, Tmem156, Eif3a, Pax1, Zfp605, Jag1, Cwc22,
Gfer, Vars1, Ppp1r14b, Mettl25b, Zfp182, Palm, Zfp579, Rheb, Hmmr, Ceacam19, Or5a3, Acaa1b, Lhfpl2, Slc25a22, Duox2, Trpt1, Pet100, Efemp2, Efcc1, Rnf150, Mme, Mtco2, Wrnip1, Mllt3, Rasl11a,
Ncoa5, Rilp, Tnfrsf19, Alg9, Wdr75, Adgrg3, Ralgapa1, Tlr12, Mroh1, Zdhhc7, Palmd, Nop2, Soat1, Sec24b, Havcr2, Cpsf4, Atp5f1a, Cdr1, Zbtb33, Lif, Arhgap35, Clba1, Zfp747, Miga1, Cerkl,
Taf6l, Prkag3, Kifc5b, Prcc, Mrnip, Fxyd2, Tmed9, Rps6ka2, Pcdh19, Zfp985, Cdk11b, Enpep, Zng1, Mmp23, Smim35, Slc35f3, Zc3h12b, Acadvl, Negr1, Eefsec, 9230109A22Rik, Hivep3, Mtmr6, Gm14403, Mcts1,
Tlr3, Zfp113, C1qa, Tmem219, Prpsap1, Erlin2, Psmg4, Tmem237, Spast, Tbx20, H1f2, Rac3, Or14c45, Emsy, Ip6k1, Amotl1, F5, Fbxl2, Huwe1, Psmd5, Oser1, Acan, Atxn7l3b, Traj33, Vps28,
Fam181b, Usp40, Mtpn, Mmp27, Eif4ebp1, Ist1, Cxxc4, Nbl1, Garnl3, Kcnv2, Large1, Cop1, Batf2, Ooep, Ttc7, Ppm1b, Aarsd1, Acox1, Slc37a2, Rabgap1, Shoc2, Cd86, Mrps31, Selenos, Gja3,
Fgfr2, Uqcrh, Spata2l, Timm10, Cox11, Aifm3, Mrps16, Atp6v0e2, Jakmip2, Trbv3, Acad12, M1ap, Rpgrip1, Frmd8, Herc6, Myb, Tor4a, Ifi27l2b, Apba3, Arrb2, Egfl6, Far1, Or7e173, Agl, Stx8,
Ric1, Galnt1, Tprg1l, Cep152, Rapgefl1, Myh10, Kif1c, Ptpn6, Sord, Armh4, Fahd1, Trmt1l, Tut1, Xpo7, D630036H23Rik, Clock, Fbf1, Fam124b, Coa6, Dhrs4, E4f1, Dmpk, Cnpy1, Fut10, Ppfibp2,
Gpx1, Dctd, Or4f53, Kbtbd7, Dnai1, Ubr1, Slc22a23, Wdr90, Dapk2, Paqr6, Rps24, Copg2, Acsl4, Rfpl4, Map3k6, Depdc1b, Cabyr, Myl9, Il18bp, Serpinb10, Tspear, Saa4, Atg9b, Gpr39, Tmtc3,
Trmt13, Sult2b1, Bmper, Lag3, Tigd2, Snai2, Dstn, Dgat2, Nmral1, Dennd1b, Irag2, Exoc7, Msi1, Tas2r138, Or4d5, Spata6, Sh3bgr, Exd1, Ubap2l, Gm29394, Fndc7, Slc27a4, Dnah6, Crlf1, Zbtb12,
Leng8, Cul5, Psmd4, Sack1g, Bclaf1, Snx29, Ndufv3, Eif4a2, Plekhh1, Lpcat4, Gsk3b, Cmtm6, Ufl1, Chchd7, Rp2, Zc3h12a, Proca1, 2610021A01Rik, Sorl1, Zkscan7, Drd2, Golm2, Elf5, Chchd3, Tmem109,
Add1, H2bc9, Bola2, Gp6, Gnb2, Pqbp1, Cenpf, Marchf3, Higd2a, Sh3d19, Ca2, Tmod2, Ldhd, Pcdha5, Klhl20, Zbtb11, Nampt, Znrf2, Pcdh1, Adgra3, Aldh1l1, Arfip2, Alox12e, Klb, Slc35f2,
Lin37, Rpl11, Virma, Ankrd55, Cd19, Nelfcd, Ppp1r12a, Lactb2, Donson, Stk4, Mbd4, Vps72, Hnrnph1, Pnpla3, Cars1, Pfkfb3, Mapk12, Pomp, Nutm1, Mybl2, Bub3, Osbpl9, Rbm43, Fmr1, Trib1,
Rpl30, Adar, Rab13, AY074887, Cd200r1l, Slc7a2, Adcy8, Usp4, Stx18, Psmc1, Serpina1c, Srms, Gm29609, Calm2, Hspa4, Epha2, Wrap73, Foxa2, Srrm4, Dlg5, Bsdc1, Ecm1, Zfp24, Arsg, Igsf3,
Prkag2, Lsm7, Enox2, Dmac2, Patz1, Fabp4, Bloc1s4, Fau, Maf, Adamts9, Inip, BB014433, Mkrn2os, Vapa, Gm6034, Golga1, Ggn, Kpna6, Kiz, Vangl2, Ntaq1, 6330409D20Rik, Aldh16a1, Gm5447, Slc26a2,
Blvrb, Tmem8b, Pum1, Xpo5, Vps41, Git2, Tmem71, A630023A22Rik, Zkscan16, Fst, Rapgef4, Baiap2, Fubp3, Dpf3, Trav10d, Dynlt2b, Nectin1, Tfip11, Nsun3, Arhgap17, Cgrrf1, Slc27a6, Mbtps2, Pkig, Rhbdd2,
Zfp667, Unc5a, Gbx2, Fkbp4, Cyld, Wdfy1, Wipi1, Rab24, Ctxnd1, Cd59b, Cited2, Desi2, Wdr33, Batf3, Tyw5, Asrgl1, Prickle2, Aldh9a1, Pip5kl1, Lpxn, Serf2, Ctag2, Ccdc169, Ptpn7, Acad9,
Tec, Plcb1, Gm10392, Sema3e, Ugt1a2, Cbx1, Pramel17, Foxo1, Epc1, Metap1d, Camp, Igsf9, Pde4c, Zfp90, Gpr55, Capstert, Ttc36, Hspa2, Podn, Elf4, Slc39a14, Pex11b, Eaf2, Fasl, Cgnl1,
Rabep1, Egflam, Ramacl, Chordc1, Mtnd6, Neil1, Shd, Foxc1, Acot9, Elmod1, Armcx2, G3bp2, Eif4h, H2bc12, Stum, Drc3, Or2y8, Zfp558, Zyx, Hsf5, Xdh, Phactr4, Bmyc, Catsperz, Dis3l,
Dennd6b, Mdp1, Mrpl9, Hdlbp, Slc27a3, Naxd, Inha, Slc9d1, Phf20l1, Insl3, Thap3, Txnrd2, Mmaa, Mgme1, Polr1h, Vipr2, S1pr1, Bag1, Lrfn3, Amt, Fam20b, Vrk2, 4933408J17Rik, Lyrm1, Adm,
Gpr27, Nrf1, Cdc5l, Ric8a, Zfp346, A530016L24Rik, Mindy2, Aqp8, Braf, Cadps2, Nolc1, Fkbp11, Prkab2, Lhpp, Ppcdc, Pot1a, Cyp4f14, Emb, Fbll1, Kpna7, Ripor1, Adamts6, Usp16, Rdx, Bicd1,
Rrp12, Tulp1, Flot1, Sox5, Cinp, Taf1b, Inafm2, Tmem44, Rps12, Nono, Henmt1, Morc4, Ints13, Dennd2c, Purb, Fndc3b, Smim45, Maged2, Lrrc63, Etfb, Serpina1a, Xpot, Commd2, Tmem126a, Poglut2,
Pcgf3, Ormdl2, Lztr1, Topbp1, Zfp972, Clec4a2, Atmin, Tbc1d24, Rnf7l, Afp, Slfn5, Unc93b1, Sox17, Apc2, Rnf135, Samm50, Mdk, Lage3, Pitpnb, Meak7, Slc27a5, Cers2, Amy1, Igsf6, Prima1,
Ndufaf4, Tmem80, Bin1, Prep, Ube2v2, Rnf115, Gm10190, St8sia1, Rprd2, Msto1, Aldh1a3, Srgap1, Krtap10-25, Pigx, Creb5, Kcnk2, Hnf4a, Gtf2ird2, A930033H14Rik, Fam91a1, Aplp2, Sh3pxd2a, Rbbp8nl, Map3k1, G6pdx,
Dnttip2, Ptch1, Timm17b, Lmln, H2-DMa, Trim2, Calml4, Lgals9, Fnd3c2, Pde6d, Golga3, Dnmt3l, Hsdl1, Shisa4, Erbb4, Slc25a13, Scly, Selenoh, S100a8, Mtfp1, Serp2, Gm13275, Mrpl42, Selenbp2, Wee2,
Rnf220, Notch4, Pla2r1, Gm10384, Plxnb2, Brip1, Adgrl3, Zfp563, Gtse1, Zbtb9, Cftr, Cep290, Rbm15, Gemin4, Ddx43, Ppy, Prkar1a, Tmem38a, Plekha7, Zyg11a, Cdc14b, Zfp385a, Stra6, Gxylt1, Rbm45,
Serpinb12, Hmg20b, Sdf2l1, Mideas, Ccdc88c, Prdm14, Plcd4, Nphp4, Fam32a, Ina, Hoxd13, Entpd6, Abca2, H2ac12, Esrp1, Pkib, Mtnd1, Znhit2, Man2a2, Mfap1b, Polr1a, Klhdc3, Odf2, Parp10, Myot,
Or11a4, Fzd8, Tle1, Gm10717, Uqcrc1, Ferry3, Zic1, Mon1a, Ap2m1, Zfp936, Lrrc59, Apol6, Rgs7, Psd3, H2-Q6, Prpf8, Ppp1r10, Gm21915, Ndufv2, Sec61a1, H13, Abcg2, Rpp25, Ribc2, Mapk9,
Or4c10, Gfra1, Zfp619, Rnf170, Pcdhb22, Zfp365, Prr15, Dhx34, Bmp7, Rab5c, Ascl5, Dot1l, Cep89, Nkx2-2, Pctp, Caap1, H2bc7, Srgap2, Magoh, Btbd2, Nlrp3, Zfp141, Glt1d1, Tmem198, Sirt4,
Kras, Slc48a1, Nabp1, Atf6b, Gna15, Vps35, Rasgrp4, Dcaf11, Rbm12b1, Pik3c3, Ubox5, Nbeal1, Dalrd3, Rbak, Pid1, Eif4a3, Vmac, Hes5, Rbp7, Galnt6, Etnppl, Abhd12, Sdcbp, Cfap97d1, Nsd2,
Eef1akmt3, Fbxl6, Smurf1, Sbk2, Magt1, Ticam1, Dcaf1, Ppp2cb, Fancd2os, Amfr, Prdm11, Fam43a, BC024978, Mrpl4, Sema3d, Map2k1, Ccng2, Rgs5, Trappc2b, Tmem259, Ptgfr, Clec2i, Cplane2, H1f5, 9030612E09Rik,
Acin1, 9530068E07Rik, Trim41, Sycp1, Gng10, Zfp266, Btn1a1, Irs2, Atp6v0e, Mettl8, Abhd17b, Tcof1, Slc38a7, Anapc15, Slx9, Tek, Acyp2, Telo2, Lfng, Ccdc83, Sox21, Cyp1a1, Chst7, Gm19684, Dync1li2,
Myo1b, Chchd5, Ndfip1, Msrb1, Itga4, Ces4a, Kpna3, Serping1, Il1r1, Ankzf1, Rpl23, Krt7, Gmppa, Atxn1, Spag16, Hist1h2ap, Prss50, Khdrbs3, Trpv4, Syt2, Cyp8b1, Atl2, Olr1, R3hdm4, Ttc32,
Dennd2d, P2ry2, Cdc40, Cep112, Picalm, Tsc22d2, Serpinc1, Akr1b7, Sox15, Atp10d, Bfsp2, Coq2, Nckap1, Rbm42, Cacna2d1, Btla, Afdn, Tsg101, Rtbdn, Tspan5, Mindy4, Vwa5b2, Pfkp, Flcn, D930048N14Rik,
Hs1bp3, Taz, Rmc1, Spata7, Krtap3-2, Ndufaf3, Lrrk2, Aif1, H2-T24, Cebpd, Chpf2, Asphd2, Srd5a1, Acss1, Acss2, Pde11a, Ccdc85b, Oas1a, Pcbp4, Timp2, Bmf, Ubn2, St3gal3, Psmb2, Rnd2,
Ttc39c, Bcl2, Myo5c, Nxph4, Tmem221, Ddx19a, Cables2, Fzd3, Acer3, Tube1, Gps2, L3mbtl1, St3gal4, Mxra7, Gmppb, Ube2a, Eif3f, Lcp1, Spp1, Entpd3, Vipas39, Fignl1, Snapc5, Tusc1, Trav16n,
Nav1, Mios, Copb2, Dnm1, Gprasp3, Zbtb40, Mmut, Gatb, Ptk6, Pi4kb, Fam133b, Eras, Spidr, Acvr1, Smco2, Rbm18, Ormdl3, Ifit1, Ighv8-5, Imp3, Pde9a, Fam114a1, C1qbp, Sh3rf2, Mppe1,
Tbx6, Eif2s1, Smg7, Rbm15b, Gpha2, Barhl1, Lgals8, Sugp1, Mrtfa, Ubtfl1, Rnpep, Rhoq, Gbp9, Arrdc4, Lrrc61, Csde1, Mettl26, 4933427D14Rik, Tmem9, Zfp386, Adgrf3, Taf7, Hoxd4, Scd3, Zfp507,
Thra, Ocln, Ss18l2, Brms1l, Atf4, Niban2, Crebl2, Tsr1, Tpd52l1, Clic4, Septin2, Gpx4, Rpl7a, Top2a, Dux, Cyp4f17, Tom1, Timm23, Tesk2, Rpl13, Card14, Dennd3, Faap20, Mpst, Ifi35,
Dusp5, Anks3, A2m, Hmgb3, Dpf1, Mtss1, Acad8, Smim5, Kank2, Daglb, Psmd12, Cgas, Dact3, Ppargc1a, Sec31a, Fbxo32, Farsb, Hcfc2, Fam53a, Ptges3l, Nme5, Sat2, Mapkbp1, Slc35c1, Raver2,
Cactin, Dlc1, Txndc9, Etnk2, Mapre2, Akap13, Oxct1, Igfbp6, Ndufb4, Ppp1r26, Wdr55, Iscu, Smim40, Dctn4, Ppp1r16b, Setd1b, Tmtc4, Ndfip2, Anapc11, Mrgprd, Itpr3, Plekha8, Usp14, Cdkn1b, Serpinb6a,
Ski, Tmem231, Tmc3, Scd1, Ubqln2, Ttc1, Mrps30, Mettl2, Ctla2a, Rad51, Gal3st1, Maea, Qrich2, Cmtm7, Sema4b, Eef2, Lrtm1, Stard7, Pak2, Cldn23, Nsmce2, Spsb3, Kcnb2, Haao, Taf13,
Arhgap1, Taar7f, Tmem154, Ces2a, Fam98c, Cobll1, Ago1, Krt19, Casc3, Map4, Chrna4, Cisd3, Ctcf, Panx2, Ric8b, Epb41, Apln, Mrps12, Med27, Gm20503, Ube3c, Rbl2, Efcab9, Gnaz, Slc2a7,
Znrd2, Tmem214, Nsmf, Rinl, Dennd2a, Sv2b, Dynll2, Galnt5, Trav8d-2, Tnfaip8, Cdk5rap3, Mks1, Fat4, Kalrn, Bmx, Abhd5, Fbxo31, Gpr15lg, Parp6, Ptprh, Dmxl1, Tmbim7, Fut1, Cxcl2, 1500011B03Rik,
Mapk11, Ccdc124, Ppp2r5c, Lsm4, Ccn3, Ep400, Plaat5, Prox1, Fscn3, Slc2a9, Zfp866, Prkaa1, Nqo2, H2-Q1, Rnasel, Ms4a6d, Sbk1, Cep63, Rell1, Nkrf, Rnf139, Cox5a, Or5w16, Slc38a10, Arl11,
Pax9, Ppfia1, Fhl3, Mief1, Gpr179, Sec62, Rgl1, Ccndbp1, Pcdha3, Slc25a17, Adamtsl5, Sned1, Ghsr, Gnb1, Primpol, Zfp292, Syn1, E2f7, Pithd1, Pzp2, Glod4, Lsm8, Cisd2, Rin1, Ap1ar,
Rdm1, Ect2l, Otub2, Slc8b1, Chadl, Dnajc16, Fxyd6, Serac1, Lratd2, Rbm5, Setd6, Tff3, Adh4, Tmprss11a, Lrp10, Kcnh2, Dcbld1, Ankrd24, Larp1, Psen2, Trp53rka, Thbs4, Kmt2b, Vcam1, Frs2,
Msmo1, Efna3, Arhgef37, Gckr, Sgsm2, Hgs, Sec14l5, Samd14, Ighv1-47, Gm11168, Eddm13, Gm10643, Dhfr, Rnf187, Bok, Gm4861, Arnt2, Limd1, Med22, Glrx3, Slc12a8, Gnas, Tipin, BB287469, Tsen15,
Vamp4, Meig1, Cldn19, Zbed3, Maco1, Ccdc38, Pla2g7, Gypa, Rpl10l, B4galnt2, Ca13, Zfp941, Wfdc2, Clip1, Sfxn3, Mrps24, Plch2, Borcs7, Ifnar2, Syna, Tut4, Serpina3f, Slc23a2, Stimate, Slc25a33,
Tecta, Setbp1, Lyzl4, Cplane1, Ppp4r2, Mob3c, Cd69, N4bp2l2, Cers3, Dnajc3, Rbm3, Zc3h11d, Rab7, Fgf3, Kctd11, Hbq1a, Foxq1, Itm2b, Ptk2b, Cox10, Mcm3, Rhobtb1, Ttc14, Smim15, Hyal3,
Tango2, Phpt1, AW554918, Chd1l, Msl1, Ift22, Wdr5b, Zscan10, Mea1, Cep83, Ugt1a5, Kifbp, Lin52, Zbtb16, Prr23a3, Tbce, Ywhag, Dok6, Card6, Zfp322a, Scyl2, Dppa1, Lasp1, Birc6, Tmem151b,
Rps27, Maml3, Yars1, Satb2, Cetn4, Dcaf15, Zkscan8, Pim2, Gm10720, Cyb5r1, Pcna, Syp, Gm13030, Dnaaf19, Bbof1, Dsel, H3-3a, Aspa, Aox4, Oxsm, Krtap2-22, Kcnt1, Zfp143, Dipk1a, Arvcf,
Dnaaf6, Dnajc22, Ppic, Cited4, Xiap, Cnga4, Cdca2, Vash2, Usp37, Smap2, Arv1, Zfp689, Osbpl8, Gm10715, Arpc5, 1810024B03Rik, Cyp2d40, Rfc5, Cibar2, Klhl10, Sash1, Rad51ap1, Ssh3, Rxrg, Cfap91,
Nos1, Mta2, Mxd3, Nectin4, Tmem216, Kcna7, Kansl1l, Hoxa5, Gnai3, Rorb, Pfn2, Nadk, Gtpbp1, Fate1, Plekha6, Dennd2b, Tinf2, Gpr141, Pds5a, Btnl2, Ptpra, Dhdds, Gmpr2, Ttll3, Tram1,
Zpld2, Mark2, Mtch2, Pld1, Cep78, Apba1, Bmpr1b, Ric3, B3gat3, Cmklr1, Glra2, Msln, Inpp4b, Lman2l, Alkbh1, Kcnj15, Notch1, Crp, Fmnl3, Ighv1-62-3, Gdf5, Lect2, Akt1, Gys1, Map3k20,
Hacd1, Marveld1, Galr3, Plac8l1, Frmd5, Arhgef28, Dnah14, Cyp24a1, Unc119b, Lin7b, Surf1, Zhx2, Nexn, Mkrn3, Heatr1, Slc22a17, Calb2, Osbpl2, Mrgprg, Wdr45b, Tbx21, Tpk1, Trim69, Slco2b1, Reg3a,
Wnt2b, Socs4, Kng2, Amigo3, Ciapin1, Naa50, Dmtf1, Csf2, Rexo5, Sptssa, Xpo1, Mgat4a, Lrrc47, Appbp2, Dym, Pum2, Zcchc13, Trim36, Smpd3, Cavin2, Kdr, BC048562, Olfm5, Pomt1, Snip1,
Mrpl50, Epsti1, Kpna4, Samtor, Ly6k, Gch1, Coxfa4l3, Zdhhc3, Creb3l3, Gm10722, Mrpl45, Calhm2, P2rx3, Pilrb2, Eif1ad7, Ppip5k1, Col22a1, Cenpo, Ptgs1, Zdhhc16, Eps15l1, Ly9, Pcsk1n, Cdc7, Ptger4,
Zfp369, Gimd1, Mdm2, Aida, Trim13, Ifi207, Ribc1, H3c2, Mtcp1, Zfp281, Mex3b, Sp100, Cib4, Wfdc15a, Cyp2d11, Rps21, Ccdc85a, Polr2h, Ccdc136, Ndufb8, Morn2, Mylpf, Ptcd2, Pias3, Kdm5b,
Or9m1b, Jph1, Clybl, Inpp5j, Odad3, Zfp750, Cfap144, Ccdc74a, Vav2, Aebp2, Dcun1d5, Dmgdh, E2f5, Ebf3, Ly6m, Capns1, Trib2, Chrna1, Slc60a2a, Ppp1r37, Timm29, Zcwpw1, Chia1, Tmem65, Cideb,
Ckap2, Cabin1, Sez6l2, Usp20, Nr2f2, Terf2ip, Tph1, Gramd2a, Chit1, Tdrd12, Limch1, Pira13, Hif3a, Nup43, Olfm1, St6galnac2, Prkrip1, Ptpn22, Khdc4, Snurf, Cd5, Ppp2r3d, Draxin, Gpr156, Pdcd6,
Inka2, Gm28044, Nck2, Rps19bp1, Crk, Msl3, Slc18a1, Ankrd35, Or2l13b, Erp29, Sltm, Asxl1, Dhrs1, Zwilch, Arfip1, Trh, Rps6kb1, Chchd1, Tsc22d3, Klhdc7a, Stx12, Fxn, Mcm2, Mxd1, Gm20390,
Izumo1r, Zic4, Cdk18, Uqcc3, Sult5a1, Esco2, Prkg1, Cbfa2t2, Dnajc10, Nars1, Adck1, Zfp960, Mtln, Tbl1x, Sox7, Ap1b1, Odad1, Pcgf1, Esam, Fkbp6, Ms4a6c, Rad9a, Mucl2, Lctl, Tnfrsf10b,
Cers1, Tor1aip1, Acmsd, Clec4b2, Zfp457, Ehf, Zc3hc1, Carmil2, Pou4f1, Igf2r, Fli1, Gm13090, Ccin, Slc7a6, Lpin3, Trank1, Gm20537, Foxp4, Irx2, Actr1a, Tusc3, Hnrnpab, Igkv2-112, Ticrr, Or4c100,
Zfp948, Bora, Sbf2, Tial1, Gm10961, Plcg1, Il13ra2, Nt5c3, Slc28a3, Rps28, Tcirg1, Ehd1, Iqank1, Sike1, Spin1, Gm3086, Galnt12, Aspm, Lysmd2, Tmem88, Tm2d3, Mib1, Mtmr14, Adamtsl4, Gm9958,
Dydc2, Camk2b, Cpap, Slc16a3, Il2rg, Gm11541, Nsfl1c, Slc25a23, Skp1, Scube3, Tubb4b, Gapdhs, Depdc7, Tas1r1, Serpinb6b, Aldoa, Fmnl2, Med13, Thap7, Pabpc2, Lamtor1, Cd93, Mtmr10, Psph, Hoxa9,
Atp1b3, Fam8a1, Pex1, Lnpep
